Organism: Homo sapiens
Source: Alliance of Genome Resources disease annotations
Evidence codes: IEA electronic annotation; IEP expression pattern

Associated genes (2):
- ABCB4 (ATP binding cassette subfamily B member 4): implicated via orthology, IEA based on Abcb4 (Mmu)
- POT1 (protection of telomeres 1): marker, IEP PMID:28643740

Disease: Gallbladder Disease 1
Identifier: DOID:9004618
Synonyms: CHOLELITHIASIS, LOW PHOSPHOLIPID-ASSOCIATED; GBD1; LPAC
Parent terms: is a gallbladder disease; is a Gallstones
